Organism: Homo sapiens
Source: Harmonizome dataset CTD Gene-Disease Associations
Set type: disease
Association: gene-disease associations by manual literature curation
Measurement: association by literature curation

Genes (300):
POT1, CLPTM1L, MECOM, TERT, KMT2A, AICDA, LYL1, IPCEF1, CASP3, BCL2L1, PARP1, CASP8, BCL2, FAS, H2AX, XIAP, TYMS, BIRC3, BAX, ABCC1, CDKN1A, PRC1, CDKN1B, RRM2, MDM2,
GSTM1, TP53, ABCB1, CDK2, TNFRSF10B, TNF, MAPK8, RELA, MCL1, IL1B, CCNB1, VCAM1, RB1, BRCA1, CAT, IFNG, STAT3, MAPK9, ERBB2, AKT1, BTG2, CASP9, MAPK14, CCL2, NAMPT,
IL4, TIMP1, BUB3, JUN, GADD45A, CASP6, COL1A1, BBC3, TAP1, BIRC2, GLS, KPNA2, TNFSF10, CCNE1, CCNA2, F3, E2F1, CXCL8, MGMT, ATF3, BSCL2, PKP2, TGFB1, BRCA2, TFAP2A,
CDK1, VEGFA, IGFBP3, CCND1, UBE2C, SOD2, MAPK3, BIRC5, CASP7, AURKB, MAPK1, IL6, MYC, CTSL, BMP4, BAD, IL10, LMCD1, IGFBP5, CLU, FASLG, CASP2, S100P, CYCS, DUSP10,
TNFAIP3, PCNA, RAD51, SERPINE1, FOS, THBS1, ABCG2, CCNG1, CXCL10, CFLAR, IRS1, BID, CCND3, MPO, NFKBIA, IL1RN, GPX3, DDIT3, VDR, KDM4B, SESN1, SGK1, NOS3, LMNB1, CD14,
ABCC5, GPX1, CD44, COL1A2, PTPRE, MCM4, CTNNB1, DCN, NFKB1, ABCC4, SPP1, SERPINB2, TNFRSF10A, UNG, CDC25B, HSPD1, DIABLO, PDE4B, NFE2L1, BTG1, BECN1, GSTP1, STK17B, CYP1A2, NRP1,
NASP, DHRS2, E2F3, CDKN2A, ABCC2, AURKA, HTRA2, EEF2, GAPDH, RGS1, PLAT, GDF15, TOP2A, ABCC3, CCNE2, TAGLN, FLT1, STAT1, VIM, NKAIN1, MIR29A, RAD51C, TP53I3, CEBPB, PRDX2,
EIF4A1, RAMP1, GFRA1, EGR1, S100A9, SPARC, RRM2B, CREBBP, ODC1, IL2, MELK, CALR, BTG3, CDK4, CDC25C, TRAF1, RARA, ANXA2, BAG1, C1QA, TNFSF9, HPRT1, IER3, DONSON, RNF144A,
DNMT1, RFC3, MAP2K3, SRXN1, TXNIP, CCNB2, CDCA8, XRCC5, ACHE, EDNRB, CHEK2, TGFB2, RBM17, AMFR, BAK1, DAB2, SDC2, OLR1, CXCR4, CCND2, MTHFD2, LBP, SLC29A1, NREP, ASPM,
CHEK1, SP1, ESR1, DOK4, KIF23, TYMP, MAD2L1, BMP7, ATM, CYP1A1, CAV1, HMMR, SP4, ASS1, NME1, RAD50, FYN, PTGER4, CP, RGL1, MT1X, CASP1, CD68, IGFBP4, ABL1,
CDC25A, EP300, HSPA2, SKP2, NR1I2, SLC20A1, PPP1R1B, DKK1, BCL2A1, CYP3A4, ICAM1, PARP2, SESN2, CLDN1, NUSAP1, SRI, MT2A, MMP16, PMP22, SIRT1, ABCA1, CDKN2C, MAP2K6, SLC5A5, MAP3K5,
PTGS2, UROD, NDUFS8, BUB1B, MIR34A, KIF20A, PLK1, CDKN3, CCNG2, SLC2A1, GHR, ALB, SMAD2, GSN, CSTA, PTEN, G0S2, TSC22D3, HBB, HIF1A, PPARG, CDC6, NOX4, BST2, LGALS1

Set: Leukemia, Lymphoid
Link: http://ctdbase.org/detail.go?type=disease&acc=MESH:D007945
